Relations of Homo sapiens UGGT2 in MSigDB transcription factor motif sets, through Pathway Commons

UGGT2 has its expression controlled by ELK1; ETS1; ETV7; GABPA; GABPB1; GABPB2; NRF1.